regulation of fertilization
Drosophila melanogaster, Gene Ontology annotations

Any process that modulates the rate, frequency or extent of fertilization. Fertilization is the union of gametes of opposite sexes during the process of sexual reproduction to form a zygote. It involves the fusion of the gametic nuclei (karyogamy) and cytoplasm (plasmogamy).

Identifier: GO:0080154
Parent terms: is a regulation of reproductive process
Regulates: regulates fertilization
Child terms with annotated genes: positive regulation of fertilization (1)
Aspect: biological process
Evidence codes: IMP mutant phenotype

Genes annotated directly (1):
- asun (asunder): involved in, IMP PMID:19357193

Further genes annotated to more specific terms (1):
- Iyd (Iodotyrosine deiodinase)
